Organism: Homo sapiens
Source: Harmonizome dataset GeneSigDB Published Gene Signatures
Set type: PubMedID
Association: gene-PubMedID associations by PubMedID of publication reporting gene signature
Measurement: association by data aggregation

Genes (60):
CLPP, ACOX1, SGPL1, MYB, MRPL28, HP, MRPS12, DNAJA2, CCNG1, DDR1, PAX5, S100A2, RPL11, PGK1, SEMA6C, HLA-DQB1, RXRB, RFNG, MTMR8, EFNA2, EPB41, FSCN2, DDX17, PREP, CD2AP,
RPS27A, CLDN11, HLA-DPB1, CCND1, PPT2, NFATC4, MPST, TNFRSF10B, IGLJ3, KLRC2, RPL17, PTGDS, ZFYVE26, SEC24A, PDE3A, CDK8, SLC25A6, INHBB, NPR2, SLC35G6, FMO3, NR2C1, VTI1B, FBXO21, TBC1D5,
BTN3A3, BLVRA, H4C3, NKTR, CCNG2, S100A4, EFEMP1, FLNA, SLC10A1, CDH2

Gene set: 16341039-TableS2
Study: PMID:16341039
Link: http://genesigdb.org/genesigdb/signaturedetail.jsp?signatureId=16341039-TableS2
